# SCC-9

Organism: Homo sapiens
Source: Harmonizome dataset COSMIC Cell Line Gene Mutation Profiles
Set type: cell line
Association: gene-cell line associations by mutation of gene in cell line
Measurement: gene mutation by data aggregation

disease: squamous cell carcinoma (Cell Line Ontology, CLO_0008969)

Genes (337):
AADAT, AASDH, ABCA3, ABCC8, ACSM2A, ADAMTSL2, ADGRE2, ADGRF5, AFP, AGAP7P, AHNAK, AHNAK2, ALDH1L1, ALG10B, ANKS1B, AP2B1, ARHGEF38, ARID2, ASRGL1, ASXL2, ATG2B, ATP13A5, ATP1A2, ATR, BAZ1A,
BIRC6, BORCS5, BRDT, BRICD5, C1S, CABP2, CACNG5, CARD9, CASP12, CCDC112, CCDC116, CCDC138, CCDC27, CCDC83, CCHCR1, CD109, CD5, CDH11, CEP290, CFAP43, CHD6, CHMP6, CHRNA5, CHRNB2, CHST9,
CHTF18, CIAPIN1, CLCN6, COG5, COL6A3, CORO1A, CRABP1, CTNNA2, CYP11B1, CYP1A1, DCC, DDO, DECR1, DECR2, DGKQ, DNA2, DNAH10, DNAH12, DNAH14, DNAH3, DNAJC17, DNAL1, DOCK7, DSP, DYM,
E2F4, E2F8, EAF1, ECHDC3, ECPAS, EEPD1, EP300, EPB42, ERC2, ERF, EVI5, EVPL, EXOSC10, FAAH2, FAM13C, FAM169A, FAM171B, FAM181A, FAT4, FGD5, FLCN, FLG, FLG2, FNDC1, FNDC3B,
FRMD4A, FUBP3, GBA1LP, GCKR, GHR, GLB1L, GLRA3, GOLIM4, GPD2, GPR149, HEMGN, HFM1, HIPK4, HLA-DQB2, HLA-DRB1, HOGA1, HRAS, HSPG2, ICE1, IFITM10, IFT56, IGSF10, IMPG2, INTS10, ITGA7,
ITPRID1, IZUMO2, JMJD1C, JMJD7-PLA2G4B, JMJD8, KATNB1, KAZN, KCNH7, KCNJ1, KCNK1, KCNMB3, KCNT2, KDM3A, KEAP1, KIAA1671, KRTAP10-11, KRTAP5-4, KSR2, LAMC1, LGALS8, LMO7, LMOD3, LMTK1, LRATD2, LRGUK,
LRP1B, LRRC8E, LTV1, MAP7D1, MAPK13, MASP1, MC2R, MCM7, MED1, MLXIP, MOV10L1, MPHOSPH10, MRC2, MRPL49, MRPS2, MS4A5, MTCL1, MUC4, MUC6, MXRA5, MYBPC2, MYH6, MYLK2, MYO15A, MYOM1,
N4BP3, NBPF14, NBPF20, NBPF9, NCEH1, NEB, NELL1, NF1, NFATC4, NFE2L1, NFKB2, NFYC, NIF3L1, NIN, NIPBL, NOTUM, NSD1, NSMCE2, NT5C1A, NT5DC2, NUP160, NUSAP1, OAS1, OIT3, OR13C3,
OR2D2, OR2M2, OR51T1, OR52I1, OR56B4, OR8J1, OSGIN1, OTUB2, P3H3, PAPSS2, PARL, PAXIP1, PCDH10, PCDH18, PCDHB11, PCDHB3, PCNX1, PDE4DIP, PDIA3, PDZD2, PER1, PES1, PHB1, PHF3, PHLPP1,
PIBF1, PIK3C2B, PKHD1L1, PLCB2, PLEKHG2, PLIN5, PLK4, PLSCR3, PMS2, PRAMEF10, PRDM10, PREX2, PRUNE2, PTPRB, PUM2, RAG1, RAPGEF2, RBM7, RFX3, RFX7, RIMBP3, RIMS1, RIN2, RIPOR2, RNF31,
ROR2, RSKR, RSPO3, RSRC1, RTTN, SALL1, SART3, SASH1, SBNO2, SCGB1C1, SEC23IP, SEMA6A, SERINC2, SERPINA11, SERPINB11, SERPINB13, SFXN2, SH2B3, SH3D19, SHF, SHROOM3, SLC28A1, SLC34A2, SLC35H1, SLC75A1,
SLCO2A1, SMAD3, SNTA1, SP140L, SPAG6, SPOCK1, SPRED1, SPTBN1, SPTBN5, SSX1, STIL, STK32C, STOML2, STRA13, SULT1A1, SYNE2, SYNJ2, TBATA, TBC1D9, TEX10, TG, TGIF2, TGM6, TMC2, TP53,
TP53BP1, TRAFD1, TRAK1, TRPA1, TRPC5, TSPAN13, TTLL13, TTLL6, TUBGCP5, TVP23A, TYW5, UBE2T, UMODL1, UNC5B, URB1, USH2A, USP48, VWA3A, WDFY3, WDR7, WDR81, WNK2, WRAP73, WWOX, XAF1,
ZBTB32, ZKSCAN4, ZNF462, ZNF479, ZNF543, ZNF551, ZNF566, ZNF618, ZNF638, ZNF646, ZNF708, ZNF831
